Organism: Rattus norvegicus
Source: Rat Genome Database disease ontology annotations
Evidence codes: ISO sequence orthology

Genes annotated directly (2):
- Dnah6 (dynein, axonemal, heavy chain 6): ISO from ClinVar PMID:25741868
- Ttc12 (tetratricopeptide repeat domain 12): ISO from OMIM; ISO from ClinVar PMID:25741868

Disease: primary ciliary dyskinesia 45
A primary ciliary dyskinesia characterized by absence of inner dynein arms with some axonemal disorganization in airway epithelial cells, absence of both inner and outer dynein arms in sperm from infertile male patients, recurrent sinopulmonary infections, defective mucociliary clearance, and absence of laterality defects that has material basis in homozygous or compound heterozygous mutation in the TTC12 gene on chromosome 11q23.2.
Identifier: DOID:0111857
Synonyms: CILD45; primary ciliary dyskinesia 45 without situs inversus; TTC12-RELATED CONDITION
Parent terms: is a autosomal recessive disease; is a primary ciliary dyskinesia
